damaged
Homo sapiens, Harmonizome dataset GeneRIF Biological Term Annotations

Set type: biological term
Association: gene-biological term associations from literature-supported statements describing functions of genes
Measurement: association by literature curation

Genes (178):
ADAMTS4, AGER, APEX1, APOA1, APTX, ATF3, ATM, ATR, BAK1, BAX, BCL2, BLM, BMP2, BNIP3, C3, CBX5, CCN2, CD34, CD44, CD74, CDT1, CEBPD, CETN2, CFTR, CHEK1,
CHIT1, CHTF18, CKBE, CLDN4, CRP, CRYGD, CTNNB1, CUL4A, CXADR, CXCL12, CXCR2, CXCR4, DAZ1, DDB1, DDB2, DMBT1, DTL, DYRK1B, E2F1, E2F7, ELANE, ERCC2, ERCC3, FAAP24, FANCC,
FANCD2, FANCI, FGF2, FGF7, FKBP1A, FOXA2, FUNDC1, GLI1, GLI2, GRIN1, GTF2H4, HAVCR1, HDAC1, HGF, HLTF, HMOX1, HSP90AA1, HSPA1A, HSPA4, HSPA7, HUS1, IFNG, IGF1R, IL18, IL6,
ILK, IRF1, IRS1, LAMA3, LIF, LRRK2, MBP, MC1R, MFN1, MFN2, MGMT, MIF, MLH1, MPG, MPO, MSH2, MSH6, MUTYH, MYBL2, NBN, NCAM1, NDUFS4, NEIL1, NEIL3, NFE2L2,
NFKB1, NHEJ1, NOS3, NOX1, NRG1, OGG1, PARG, PARP1, PAXX, PCNA, PINK1, PNKP, POLH, POLK, POLL, PRELP, PRG2, PRKN, PTN, PTX3, RAD1, RAD51, RAD51D, RAD9A, RECQL4,
REG1A, REV1, RFC1, RNF168, RPA1, RPS3, RRM2B, RSF1, S100A4, S100A9, S100B, S1PR1, S1PR2, S1PR3, SCARB1, SELL, SERPINB3, SHH, SLPI, SMUG1, SORBS2, SPP1, SPRTN, SQSTM1, STAT1,
TDG, TERT, TFF2, TGFA, TGFB1, TGM2, TOP1, TP53, TP53BP1, TP53I3, TP63, TRPC3, TWNK, UCHL1, ULK1, UNG, VCP, VEGFA, VIM, VSX1, WRN, XPA, XPC, XRCC5, XRCC6,
YBX1, YBX3, ZMYND8
